Set: tubulin binding (GO:0015631)
Species: Drosophila melanogaster
Database: FlyEnrichr library GO Molecular Function 2018
Set type: genes annotated to a Gene Ontology molecular function

Genes (119):
alpha-Spec apolpp Arl8 asp awd beta-Spec bif Brca2 BuGZ cana capu Cep135 CG10839 CG10845 CG11584 CG14535 CG15306 CG15676 CG17493 CG17528 CG18190 CG2955 CG31802 CG32318 CG32371
CG32564 CG7131 CG8176 CG9286 chb CLIP-190 cmet cnn corn cos Cp190 DCTN1-p150 DCX-EMAP dgt2 Drp1 Eb1 ens futsch Girdin Grip128 Grip163 Grip71 Grip75 Grip84 Grip91
hook Incenp jar Jupiter kat-60L1 Kat60 kat80 Kebab Khc Khc-73 Kif19A Kif3C Klp10A Klp31E Klp3A Klp54D Klp59C Klp59D Klp61F Klp64D Klp67A Klp68D Klp98A kst lva
Map205 Map60 Mapmodulin mars mei-38 mgr Mink Moe msps Mst27D ncd neb Nin nod nudE nuf ODA-Dnal1 Opa1 Patronin pav pnut pod1 ringer Rsph3 Rsph4a
Sas-4 scra shi shot spas spir stai stau sub t-Grip84 t-Grip91 tacc tau Tbcd Tektin-A Tektin-C unc-104 Uxt wac
